Organism: Aspergillus nidulans FGSC A4
Source: Gene Ontology annotations
Aspect: molecular function
Evidence codes: IBA biological aspect of ancestor

Genes annotated directly: enables, IBA (7):
ANIA_00568, ANIA_11093, ANIA_07661, ANIA_00094, ANIA_03769, ANIA_07170, ANIA_01824

Further genes annotated to more specific terms (43):
- ANIA_00364 (uncharacterized protein)
- ANIA_01518 (Zn(II)2Cys6 transcription factor)
- ANIA_01820 (uncharacterized protein)
- ANIA_01962 (putative HMG box transcriptional regulator)
- ANIA_02553 (Zn(II)2Cys6 transcription factor)
- ANIA_02597 (uncharacterized protein)
- ANIA_03050 (putative C6 transcription factor)
- ANIA_03154 (protein rgdA)
- ANIA_03506 (Zn(II)2Cys6 transcription factor)
- ANIA_03549 (HMG-box domain-containing protein)
- ANIA_04062 (uncharacterized protein)
- ANIA_04361 (protein metR)
- ANIA_04878 (grainyhead-like protein)
- ANIA_04900 (protein meaB)
- ANIA_05182 (Zn(II)2Cys6 transcription factor)
- ANIA_05349 (uncharacterized protein)
- ANIA_05405 (putative APSES transcription factor Xbp1)
- ANIA_06430 (uncharacterized protein)
- ANIA_06503 (C2H2-type zinc finger protein)
- ANIA_06715 (putative APSES transcription factor (MbpA))
- ANIA_06806 (uncharacterized protein)
- ANIA_06828 (putative GATA transcription factor (Ams2))
- ANIA_07332 (uncharacterized protein)
- ANIA_07923 (Zn(II)2Cys6 transcription factor domain-containing protein)
- ANIA_08092 (uncharacterized protein)
- ANIA_08103 (uncharacterized protein)
- ANIA_08529 (Zn(II)2Cys6 transcription factor)
- ANIA_08772 (protein zipB)
- ANIA_08774 (uncharacterized protein)
- ANIA_08858 (protein mcnB)
- ANIA_09373 (Zn(II)2Cys6 transcription factor)
- ANIA_10467 (uncharacterized protein)
- ANIA_10775 (Zn(II)2Cys6 transcription factor)
- ANIA_11165 (uncharacterized protein)
- ANIA_11793 (uncharacterized protein)
- apdR
- crzA (protein crzA)
- flbB (protein flbB)
- hapE (CCAAT-binding factor complex subunit HapE)
- hapX (bZIP transcription factor HapX)
- kapC
- MAT2 (protein MAT2)
- rsmA (protein rsmA)

GO term: DNA-binding transcription activator activity
A DNA-binding transcription factor activity that activates or increases transcription of specific gene sets.
Identifier: GO:0001216
Parent terms: is a DNA-binding transcription factor activity
Child terms with annotated genes: DNA-binding transcription activator activity, RNA polymerase II-specific (43)
